MP:0001606 impaired hematopoiesis
Mus musculus, Enrichr library MGI Mammalian Phenotype 2017

Set type: genes associated with a phenotype

Genes (48):
Ifngr1, Jak2, Rel, Mmp9, Rad50, Tnrc6a, Pbx1, Rac2, Zap70, Casp8, Xpa, Ctc1, Pdcd10, Klf1, Crebbp, Itgam, Ifng, Klf2, Slc19a1, Kdr, Brd1, Epor, Fli1, Hhex, Jak3,
Gata1, Meis1, Crlf1, Arnt, Pik3cd, Gjc1, Dock2, Cbfb, Brca2, Dck, Xbp1, Adar, Gata2, Itgax, Ccr1, Lyn, Asxl1, Phc1, Tap1, Atf4, Themis, Runx1, Hlx
